Organism: Homo sapiens
Source: Harmonizome dataset DisGeNET Gene-Disease Associations
Set type: disease
Association: gene-disease associations curated from genetic association studies
Measurement: genetic association by data aggregation from genome-wide association and other genetic association studies

Genes (659):
MCL1, CUX1, SLC1A5, CNTN2, PDGFRB, HCLS1, CREB3L1, PAEP, PCDH9, SLIT2, CCND3, MICA, RTEL1, MTHFR, SST, CD70, EPS8, COX8A, GSTP1, EPAS1, MSLN, PCGF1, H3C2, YEATS4, ZFP36,
MCM3AP, PHEX, GPNMB, RABAC1, EPHB1, CYP2B6, IL1A, IL13RA2, CBFA2T2, FGFR1, SMAD3, CSF2, GFAP, VEGFA, KDR, HBEGF, EPHB4, FBXO17, TNFRSF10B, SH3GL3, LRIG1, GSC, ROCK1, PCSK9, NTRK1,
RAP1A, CDK1, NF2, CALCR, PPIB, GAST, GSTT1, CCR4, VTN, HMGB1, MYLK, GRIA2, BMP4, TRABD2B, E2F1, SERPINF1, CDH11, FOSL1, CPEB1, CAV2, KHSRP, USP9X, SERPINA1, XIAP, KLK6,
EIF4G1, EIF4EBP2, BECN1, DMXL1, MVD, EIF4A2, QKI, CX3CR1, TGFA, IL10, NR1I3, CTSK, ZNRD2, IDH2, SPP1, ECRG4, KHK, SLC38A5, FTH1, FAM107A, HLA-B, MMP9, PRAF2, PLTP, PLAU,
NOL3, CD34, TFG, SIRT2, SLC38A3, HRAS, CLCN2, ADGRB3, TACSTD2, LGALS3, SNAI1, GOLPH3, HMGN5, TFPI2, LIN28A, RABGEF1, SOD1, XAF1, CTSB, SIX1, STAT3, MTDH, ZHX2, CCND2, PXN,
MDM2, MSH2, NPTX2, RAF1, MYCN, TIMP1, IDH1, BDNF, IFNB1, WWTR1, SIAH1, GRAP2, FN1, TRAP1, ITGA7, BRAF, BRCA2, HK2, SOX17, RAC1, SLC5A5, ADGRB1, CD109, BCL6, ING1,
PDCD1, GLS, LTBP1, ATF5, ATM, EFS, KLRC4-KLRK1, EMC10, TEAD2, LHX9, KEAP1, GRM4, ATP6V0A2, TCF4, SIRT1, EMP3, FADD, ANGPTL4, ANXA2, NTSR1, NR4A1, DOCK1, IL12A, PCNA, PLK1,
TGFB1, AREG, BNIP3, PTGS2, EGF, GRM3, PDIK1L, CXCR3, MKI67, HGF, VIM, KDM6B, NOTCH2, GDNF, TSEN54, TSPAN8, DES, LIG4, ECT2, MYC, BDKRB2, LGR5, FBXW7, CAT, SPARC,
C1QL1, KIF23, IFNA1, FABP3, TMSB4X, IL1B, CDC42, DKK3, BRMS1L, DCN, MUL1, NHERF1, COX5A, STC1, HOXA10, UCHL1, ROBO1, PCBP2, STK11, IL24, PIK3CD, BAG1, MYBL1, YAP1, DCC,
MYB, IL17RA, TK1, TRA, XBP1, GOT2, SLC38A1, VPS51, AHSA1, MAPK1, CD200, PSMD9, TNFRSF12A, DUSP5, EIF2AK4, ICAM1, HAVCR2, SEMA6A, EGFL7, LLGL1, SH3GL1, MRC2, IL7, VCAN, NOTCH3,
MCM2, ST6GAL1, GALNT2, AKT3, NGFR, KCNJ3, F3, RECK, PPIG, EPHB2, NDRG1, SND1, RAB27B, CD274, MET, MDM4, CBX7, ATRX, TOP2A, SMUG1, DNER, PTN, IFI27, MTOR, CDK6,
KIT, TYR, GJA1, ANGPT1, IL4, EPOR, ARAF, BCAN, TXNIP, FASLG, LRRN2, IL4R, RHPN2, NF1, DAXX, GOPC, RNF19A, HLA-C, PECAM1, TLR9, TRIM28, CD2, STS, ACKR1, ZMYND10,
SLC67A1, GLB1, PID1, WTAP, SLC6A3, NTS, BIRC5, MBP, CDK7, ANGPT2, LILRB1, LAT, TRIM24, FOXO3, CREB3L2, MRC1, TICAM2, PEBP1, BAX, PPP1R12C, LGALS9, CAV1, EMP1, PDPN, PIK3R2,
AKT2, MTCP1, CCL2, FLT1, ALDH1A3, IL13, CLCN3, PIK3CA, UCN, PPME1, TEK, NFE2L2, MMP2, MMP14, TRPM7, TGFB2, PRKAR1A, APLNR, GRM1, MAPK14, MT-CO2, CPOX, PTK2B, LGI1, ERBB2,
ANXA1, TPM3, HMGA2, AR, TSPO, FOXM1, EIF4E, DIABLO, HLA-A, TRAF6, CALCA, IGFBP2, STMN1, MPI, PPM1D, XRCC1, CTNNB1, CREB1, GADD45A, ADGRE2, TNFRSF1B, ABCB1, ERCC1, QPRT, TGFBI,
CPEB4, NTRK2, RB1, TFF3, SLCO6A1, CBLL2, ROS1, CASP8, H2AX, CAST, CD46, BEX1, TSC1, HK1, TET3, PHLDB1, BEX2, FABP7, GABPA, CXCL14, MSH3, LPL, TNF, TRAF4, TRIM11,
BMI1, EREG, SPG7, CSF1, GNL3, ACTB, THY1, EZH2, TREX1, CDK4, PDGFRA, ATG7, PPP1R1A, TNFRSF10A, TAGLN2, GNAS, F2RL1, BSG, DMBT1, RASL10A, ABCC3, ABCC1, CRK, WEE1, CA9,
ATP1B2, SLC27A3, SLC12A9, APOD, CDK2, LAMP1, LASP1, CCR2, DCTD, CD63, NOB1, TNFSF10, TNC, KAZALD1, CFLAR, ANKRD49, ESR2, DSC3, AQP4, PEA15, GADL1, KLF8, SLC34A1, FIG4, PIK3CG,
NUDT21, SOX2, HOXA13, CXADR, DEPDC1, WWOX, HSPA4, MGMT, MLST8, NES, HHLA2, ACVR1, METTL3, CMTM6, TIMP2, CDKN1A, MMP1, TAFAZZIN, NUMB, WT1, FOS, TNFRSF6B, MAPK3, GSTM1, BCL2,
ANGPTL1, TMED7-TICAM2, ADAM17, IFNG, H3-3B, CD80, IL2RB, APLN, DKK1, HIF1A, CTSZ, PDE4C, PTPN11, HSP90AA1, PLCB1, ITGA6, NPAS3, MMP11, HMGA1, MCPH1, FUT4, PPP1R13B, CXCL8, SLC7A5, PVR,
BAD, ADGRE5, FOLH1, PCMT1, TMED7, PIK3CB, GRM5, BBC3, FGFR4, MEF2D, NEK2, SPHK1, UBE2S, GJB6, GDF15, RDH16, CDKN1B, RND3, MSH6, POLDIP2, CXCR4, BHLHE22, GLS2, SIGLEC7, L1CAM,
COL18A1, TCF7L2, EPO, CASD1, BIK, IL12B, SAMSN1, CCL5, FAS, HSPA5, XPO1, ZFX, LGALS1, THBS1, EEF2K, EGR1, SP1, TCF3, IGF1, POLD1, GSTK1, CYP4B1, PAX6, ARR3, LATS2,
CHI3L1, FZD7, ITGB3, TERF2IP, PDCD5, IL6, AJAP1, EFEMP1, AZIN2, CASR, PROM1, BCL2L11, ATP1A1, ENOPH1, SMYD3, SUZ12, TPO, NLGN3, ASPM, F2, H3-3A, AURKB, SATB1, PRKN, GIPC1,
TP53, AKT1, LAYN, CP, EGFR, TRIM29, AIFM1, CYP27B1, CD44, MACC1, CDKN1C, POT1, SOAT1, SNAI2, CASP1, ITGA3, IFNA13, C11orf65, NFATC2, TTR, PEG10, MELK, SOX7, CDKN2A, KDM4A,
MSI1, DCTN6, SLK, SOX11, ADA2, HRG, FGF2, PSD3, TRIM13, SOX9, PLG, PTEN, PSIP1, UHRF2, P4HB, TAX1BP3, IKBKE, UBE2N, HPGDS, MAPK8, CD93, RBPJ, KLRK1, PDGFB, MBD3,
OLIG2, FAT1, CD27, ARHGEF7, GPR26, LDHA, PIK3R1, SDC1, HOXA9, MDK, CLCN5, CDKN2B, CALR, DCT, NFKBIA, CASP6, MXI1, TFRC, MSC, RANBP2, AIMP2, ATG5, PCSK6, MMP3, PYCARD,
MMP19, CRH, CD276, ALB, SETD2, CCND1, TERT, NTRK3, CCNO

Gene set: Malignant Glioma
A cell type cancer that has_material_basis_in glial cells and is located_in brain or located_in spine. (Human Disease Ontology, DOID_3070)
Link: https://www.disgenet.org/browser/0/1/0/C0555198
